# regulation of calcidiol 1-monooxygenase activity

Organism: Homo sapiens
Source: Harmonizome dataset GO Biological Process Annotations
Set type: biological process
Association: gene-biological process associations from curated gene annotations
Measurement: association by literature curation

Any process that modulates the rate, frequency or extent of calcidiol 1-monooxygenase activity. Calcidiol 1-monooxygenase activity is catalysis of the reaction: calcidiol + NADPH + H+ + O2 = calcitriol + NADP+ + H2O. (Gene Ontology, GO_0060558)

Genes (7):
CYP27B1 GFI1 IFNG IL1B NFKB1 TNF VDR

Link: http://amigo.geneontology.org/amigo/term/GO:0060558
